Organism: Homo sapiens
Source: miEAA, miRWalk Pathways mature

microRNAs (227):
hsa-let-7a-5p, hsa-let-7b-5p, hsa-let-7c, hsa-let-7c-5p, hsa-let-7d-5p, hsa-let-7e-5p, hsa-let-7f-5p, hsa-let-7g-5p, hsa-miR-1-3p, hsa-miR-100-5p, hsa-miR-101-3p, hsa-miR-103a-3p, hsa-miR-106a-5p, hsa-miR-106b-3p, hsa-miR-106b-5p, hsa-miR-107, hsa-miR-10a-5p, hsa-miR-10b-5p, hsa-miR-1180-3p, hsa-miR-122-5p, hsa-miR-1226-3p, hsa-miR-1226-5p, hsa-miR-1229-3p, hsa-miR-124-3p, hsa-miR-125a-5p,
hsa-miR-125b-5p, hsa-miR-126-3p, hsa-miR-126-5p, hsa-miR-1260b, hsa-miR-128-3p, hsa-miR-1285-3p, hsa-miR-129-1-3p, hsa-miR-1296-5p, hsa-miR-130b-3p, hsa-miR-130b-5p, hsa-miR-132-3p, hsa-miR-133a-3p, hsa-miR-133b, hsa-miR-135a-5p, hsa-miR-137-3p, hsa-miR-138-5p, hsa-miR-139-5p, hsa-miR-140-3p, hsa-miR-140-5p, hsa-miR-141-3p, hsa-miR-142-3p, hsa-miR-143-3p, hsa-miR-145-5p, hsa-miR-146a-5p, hsa-miR-146b-3p,
hsa-miR-146b-5p, hsa-miR-147a, hsa-miR-148a-3p, hsa-miR-148b-3p, hsa-miR-149-3p, hsa-miR-149-5p, hsa-miR-150-5p, hsa-miR-151a-3p, hsa-miR-151a-5p, hsa-miR-155-5p, hsa-miR-15a-5p, hsa-miR-15b-5p, hsa-miR-16-5p, hsa-miR-17-3p, hsa-miR-17-5p, hsa-miR-181a-5p, hsa-miR-181b-5p, hsa-miR-181c-5p, hsa-miR-181d-5p, hsa-miR-182-5p, hsa-miR-183-5p, hsa-miR-184, hsa-miR-185-5p, hsa-miR-186-3p, hsa-miR-186-5p,
hsa-miR-18a-3p, hsa-miR-18a-5p, hsa-miR-191-3p, hsa-miR-191-5p, hsa-miR-192-5p, hsa-miR-193b-3p, hsa-miR-193b-5p, hsa-miR-194-5p, hsa-miR-195-5p, hsa-miR-196a-5p, hsa-miR-196b-5p, hsa-miR-197-3p, hsa-miR-199a-3p, hsa-miR-199a-5p, hsa-miR-19a-3p, hsa-miR-19b-1-5p, hsa-miR-19b-3p, hsa-miR-200a-3p, hsa-miR-200c-3p, hsa-miR-203a-3p, hsa-miR-204-5p, hsa-miR-20a-3p, hsa-miR-20a-5p, hsa-miR-21-5p, hsa-miR-210-3p,
hsa-miR-214-3p, hsa-miR-215-5p, hsa-miR-216a-5p, hsa-miR-217-5p, hsa-miR-218-5p, hsa-miR-22-3p, hsa-miR-221-3p, hsa-miR-222-3p, hsa-miR-223-3p, hsa-miR-224-5p, hsa-miR-23a-3p, hsa-miR-23b-3p, hsa-miR-24-2-5p, hsa-miR-24-3p, hsa-miR-25-3p, hsa-miR-26a-5p, hsa-miR-26b-5p, hsa-miR-27a-3p, hsa-miR-27b-3p, hsa-miR-28-5p, hsa-miR-296-3p, hsa-miR-29a-3p, hsa-miR-29b-3p, hsa-miR-29c-3p, hsa-miR-301b-3p,
hsa-miR-302a-3p, hsa-miR-302b-3p, hsa-miR-302c-3p, hsa-miR-302d-3p, hsa-miR-30a-5p, hsa-miR-30b-5p, hsa-miR-30c-2-3p, hsa-miR-30c-5p, hsa-miR-30d-5p, hsa-miR-30e-5p, hsa-miR-31-5p, hsa-miR-32-5p, hsa-miR-320a-3p, hsa-miR-320b, hsa-miR-324-3p, hsa-miR-324-5p, hsa-miR-326, hsa-miR-328-3p, hsa-miR-330-3p, hsa-miR-330-5p, hsa-miR-331-3p, hsa-miR-335-5p, hsa-miR-337-3p, hsa-miR-338-3p, hsa-miR-339-5p,
hsa-miR-33a-5p, hsa-miR-342-3p, hsa-miR-346, hsa-miR-34a-5p, hsa-miR-34b-3p, hsa-miR-34b-5p, hsa-miR-34c-5p, hsa-miR-361-5p, hsa-miR-365a-3p, hsa-miR-370-3p, hsa-miR-372-3p, hsa-miR-373-3p, hsa-miR-374a-5p, hsa-miR-374b-5p, hsa-miR-375-3p, hsa-miR-376a-3p, hsa-miR-376a-5p, hsa-miR-376b-3p, hsa-miR-376c-3p, hsa-miR-377-3p, hsa-miR-378a-3p, hsa-miR-378a-5p, hsa-miR-380-5p, hsa-miR-412-3p, hsa-miR-421,
hsa-miR-423-3p, hsa-miR-423-5p, hsa-miR-424-5p, hsa-miR-425-3p, hsa-miR-425-5p, hsa-miR-429, hsa-miR-433-3p, hsa-miR-449c-5p, hsa-miR-451a, hsa-miR-454-3p, hsa-miR-483-5p, hsa-miR-484, hsa-miR-485-5p, hsa-miR-497-5p, hsa-miR-500a-3p, hsa-miR-503-5p, hsa-miR-504-5p, hsa-miR-505-3p, hsa-miR-518b, hsa-miR-519d-3p, hsa-miR-520b-3p, hsa-miR-532-3p, hsa-miR-542-5p, hsa-miR-590-5p, hsa-miR-605-5p,
hsa-miR-608, hsa-miR-612, hsa-miR-615-3p, hsa-miR-622, hsa-miR-633, hsa-miR-652-3p, hsa-miR-663a, hsa-miR-7-5p, hsa-miR-708-5p, hsa-miR-744-5p, hsa-miR-760, hsa-miR-766-3p, hsa-miR-769-3p, hsa-miR-769-5p, hsa-miR-877-3p, hsa-miR-877-5p, hsa-miR-9-5p, hsa-miR-92a-3p, hsa-miR-92b-3p, hsa-miR-92b-5p, hsa-miR-93-3p, hsa-miR-93-5p, hsa-miR-940, hsa-miR-96-5p, hsa-miR-98-5p,
hsa-miR-99a-5p, hsa-miR-99b-3p

microRNA set: hsa04010 MAPK signaling pathway
